ARR3 (Homo sapiens): relations recorded in curated interaction databases

ARR3 interacts with ADRB2 (HPRD) [PMID 11877451]; AP3B1 (HPRD) [PMID 11877451]; ARRB1 (IntAct/BioGRID) [PMID 17353931, 17620599]; ARRB2 (IntAct/BioGRID) [PMID 17620599, 28514442, 33961781]; CAPNS1 (IntAct/BioGRID/HPRD) [PMID 16169070]; CLTC (HPRD) [PMID 9827808]; CSNK2A1 (HPRD) [PMID 11877451]; DVL2 (IntAct/BioGRID/HPRD) [PMID 16189514, 21516116]; FSHR (HPRD) [PMID 12850288]; GNB1 (BioGRID) [PMID 36658650]; GNMT (IntAct/BioGRID/HPRD) [PMID 16189514, 31515488]; HMGA1 (IntAct/BioGRID) [PMID 30021884]; KPNB1 (BioGRID) [PMID 36658650]; MAP2K7 (IntAct/HPRD) [PMID 16169070]; MARCHF8 (IntAct/BioGRID) [PMID 32296183]; OPN1MW (HPRD) [PMID 12853434]; OPN4 (HPRD) [PMID 12853434]; PLK4 (IntAct/BioGRID) [PMID 25416956]; PTAFR (HPRD) [PMID 11729201]; RCOR2 (IntAct/HPRD) [PMID 16169070]; RHO (BioGRID/HPRD) [PMID 9852134]; RNASE6 (IntAct/BioGRID/HPRD) [PMID 16169070]; SRC (HPRD) [PMID 11877451]; USP33 (BioGRID) [PMID 36658650]; ZBTB43 (IntAct/BioGRID) [PMID 25416956].
ARR3 interacts with ZNF496 (IntAct/BioGRID/HPRD) [PMID 16189514, 25416956, 32296183, 32814053].